Organism: Homo sapiens
Source: Enrichr library Orphanet Augmented 2021
Set type: genes associated with a disease
Resource: http://www.orphadata.org/

Genes (102):
- ADD2 (adducin 2)
- AFF2 (ALF transcription elongation factor 2)
- AFF3 (ALF transcription elongation factor 3)
- AGTPBP1 (ATP/GTP binding carboxypeptidase 1)
- AMPH (amphiphysin)
- ANKRD6 (ankyrin repeat domain 6)
- ARMH4 (armadillo like helical domain containing 4)
- ATP8A2 (ATPase phospholipid transporting 8A2)
- B3GAT1 (beta-1,3-glucuronyltransferase 1)
- BACH2 (BACH transcriptional regulator 2)
- BCL11A (BCL11 transcription factor A)
- BEND4 (BEN domain containing 4)
- BEND5 (BEN domain containing 5)
- CACNA1C (calcium voltage-gated channel subunit alpha1 C)
- CACNA1E (calcium voltage-gated channel subunit alpha1 E)
- CADPS (calcium dependent secretion activator)
- CALN1 (calneuron 1)
- CD200 (CD200 molecule)
- CELF2 (CUGBP Elav-like family member 2)
- CLASP2 (cytoplasmic linker associated protein 2)
- CNKSR2 (connector enhancer of kinase suppressor of Ras 2)
- CNR1 (cannabinoid receptor 1)
- CNTNAP5 (contactin associated protein family member 5)
- DOK6 (docking protein 6)
- DPP10 (dipeptidyl peptidase like 10)
- ELMO1 (engulfment and cell motility 1)
- EPB41L3 (erythrocyte membrane protein band 4.1 like 3)
- EPHB1 (EPH receptor B1)
- FAT3 (FAT atypical cadherin 3)
- FMR3
- GABRB2 (gamma-aminobutyric acid type A receptor subunit beta2)
- GALNT17 (polypeptide N-acetylgalactosaminyltransferase 17)
- GALNT8 (polypeptide N-acetylgalactosaminyltransferase 8)
- GAS7 (growth arrest specific 7)
- GDAP1L1 (ganglioside induced differentiation associated protein 1 like 1)
- GNG2 (G protein subunit gamma 2)
- GPM6B (glycoprotein M6B)
- GRIA1 (glutamate ionotropic receptor AMPA type subunit 1)
- GRIA4 (glutamate ionotropic receptor AMPA type subunit 4)
- GRID2 (glutamate ionotropic receptor delta type subunit 2)
- GRK3 (G protein-coupled receptor kinase 3)
- JAKMIP2 (janus kinase and microtubule interacting protein 2)
- JPH4 (junctophilin 4)
- KCNA2 (potassium voltage-gated channel subfamily A member 2)
- KCNH7 (potassium voltage-gated channel subfamily H member 7)
- KCNH8 (potassium voltage-gated channel subfamily H member 8)
- KHDRBS2 (KH RNA binding domain containing, signal transduction associated 2)
- KIDINS220 (kinase D interacting substrate 220)
- KIT (KIT proto-oncogene, receptor tyrosine kinase)
- LIX1 (limb and CNS expressed 1)
- LRRC4 (leucine rich repeat containing 4)
- LRRC55 (leucine rich repeat containing 55)
- LSAMP (limbic system associated membrane protein)
- MED12L (mediator complex subunit 12L)
- NAP1L3 (nucleosome assembly protein 1 like 3)
- NCAM1 (neural cell adhesion molecule 1)
- NHSL2 (NHS like 2)
- NLGN3 (neuroligin 3)
- NREP (neuronal regeneration related protein)
- NRXN1 (neurexin 1)
- NRXN2 (neurexin 2)
- NUDT10 (nudix hydrolase 10)
- OPCML (opioid binding protein/cell adhesion molecule like)
- PCYT1B (phosphate cytidylyltransferase 1B, choline)
- PDE1B (phosphodiesterase 1B)
- PELI2 (pellino E3 ubiquitin protein ligase family member 2)
- PLEKHM3 (pleckstrin homology domain containing M3)
- PLXNA4 (plexin A4)
- PREX2 (phosphatidylinositol-3,4,5-trisphosphate dependent Rac exchange factor 2)
- PRKCB (protein kinase C beta)
- PTBP2 (polypyrimidine tract binding protein 2)
- PTPN5 (protein tyrosine phosphatase non-receptor type 5)
- RAB3C (RAB3C, member RAS oncogene family)
- RASSF2 (Ras association domain family member 2)
- RGS8 (regulator of G protein signaling 8)
- RNF175 (ring finger protein 175)
- RUFY3 (RUN and FYVE domain containing 3)
- RUNX1T1 (RUNX1 partner transcriptional co-repressor 1)
- SATB1 (SATB homeobox 1)
- SDK2 (sidekick cell adhesion molecule 2)
- SESN3 (sestrin 3)
- SEZ6L (seizure related 6 homolog like)
- SHANK1 (SH3 and multiple ankyrin repeat domains 1)
- SLC4A8 (solute carrier family 4 member 8)
- SORCS3 (sortilin related VPS10 domain containing receptor 3)
- SRRM4 (serine/arginine repetitive matrix 4)
- SSBP2 (single stranded DNA binding protein 2)
- SYN3 (synapsin III)
- SYT11 (synaptotagmin 11)
- SYT2 (synaptotagmin 2)
- TCF4 (transcription factor 4)
- TMEM132D (transmembrane protein 132D)
- TMOD2 (tropomodulin 2)
- TRIM71 (tripartite motif containing 71)
- TTBK2 (tau tubulin kinase 2)
- WDR7 (WD repeat domain 7)
- XKR7 (XK related 7)
- XYLT1 (xylosyltransferase 1)
- ZNF117 (zinc finger protein 117)
- ZNF154 (zinc finger protein 154)
- ZNF445 (zinc finger protein 445)
- ZNF660 (zinc finger protein 660)

Gene set: FRAXE intellectual disability ORPHA:100973
